Organism: Homo sapiens
Source: DisGeNET, all sources
Class: Anatomical Abnormality

Score below 0.1, mostly text-mined (7):
- BRAF (B-Raf proto-oncogene, serine/threonine kinase)
- HLA-DRB1 (major histocompatibility complex, class II, DR beta 1)
- IL1RN (interleukin 1 receptor antagonist)
- MMP9 (matrix metallopeptidase 9)
- TNF (tumor necrosis factor)
- TNFSF15 (TNF superfamily member 15)
- NOD2 (nucleotide binding oligomerization domain containing 2)

Disease: Perianal fistula
UMLS: C0267561
